metalloaminopeptidase activity
Candida tropicalis MYA-3404, Gene Ontology annotations

Catalysis of the hydrolysis of a single N-terminal amino acid residue from a polypeptide chain by a mechanism in which water acts as a nucleophile, one or two metal ions hold the water molecule in place, and charged amino acid side chains are ligands for the metal ions.

Identifier: GO:0070006
Parent terms: is a aminopeptidase activity; is a metalloexopeptidase activity
Aspect: molecular function
Evidence codes: IEA electronic annotation

Genes annotated directly (1):
- APE2 (metallo-aminopeptidase): enables, IEA
